Set: PMC4065011 F5
Species: Homo sapiens
Database: Enrichr library PFOCR Pathways 2023
Study: PMC4065011
Set type: genes read from a pathway figure of a published paper
Resource: https://pfocr.wikipathways.org/

Genes (31):
- CCN5 (cellular communication network factor 5)
- EMILIN2 (elastin microfibril interfacer 2)
- SHH (sonic hedgehog signaling molecule)
- ANGPTL4 (angiopoietin like 4)
- S100A8 (S100 calcium binding protein A8)
- MATN4 (matrilin 4)
- VWA2 (von Willebrand factor A domain containing 2)
- KRT16 (keratin 16)
- CCN2 (cellular communication network factor 2)
- SOX9 (SRY-box transcription factor 9)
- S100A9 (S100 calcium binding protein A9)
- KRT1 (keratin 1)
- VWF (von Willebrand factor)
- IGFBP2 (insulin like growth factor binding protein 2)
- PRELP (proline and arginine rich end leucine rich repeat protein)
- MMP13 (matrix metallopeptidase 13)
- JUN (Jun proto-oncogene, AP-1 transcription factor subunit)
- NOTCH1 (notch receptor 1)
- ANGPTL7 (angiopoietin like 7)
- FOXA1 (forkhead box A1)
- KRT10 (keratin 10)
- IDE (insulin degrading enzyme)
- LORICRIN (loricrin cornified envelope precursor protein)
- WNT3A (Wnt family member 3A)
- EGR1 (early growth response 1)
- CHST1 (carbohydrate sulfotransferase 1)
- FOS (Fos proto-oncogene, AP-1 transcription factor subunit)
- MFAP4 (microfibril associated protein 4)
- TWIST2 (twist family bHLH transcription factor 2)
- TGM1 (transglutaminase 1)
- CD44 (CD44 molecule (IN blood group))
